Organism: Mus musculus
Source: Gene Ontology annotations
Aspect: biological process
Evidence codes: IEA electronic annotation; ISO sequence orthology; ISS sequence or structural similarity

Genes annotated directly (4):
- Arpc2 (actin related protein 2/3 complex, subunit 2): involved in, ISO
- Golph3 (golgi phosphoprotein 3): involved in, ISS; IEA; ISO
- Hnf1a (HNF1 homeobox A): involved in, ISO; IEA
- Larp1 (La ribonucleoprotein 1, translational regulator): involved in, ISS; IEA; ISO

GO term: cellular response to rapamycin
Any process that results in a change in state or activity of a cell (in terms of movement, secretion, enzyme production, gene expression, etc.) as a result of a rapamycin stimulus.
Identifier: GO:0072752
Parent terms: is a cellular response to ether; is a cellular response to alcohol; is a response to rapamycin; is a cellular response to ketone; is a cellular response to nitrogen compound
